Gene set: Macrocephaly
Species: Homo sapiens
Database: Harmonizome dataset DisGeNET Gene-Phenotype Associations
Description: Occipitofrontal (head) circumference greater than 97th centile compared to appropriate, age matched, sex-matched normal standards. Alternatively, a apparently increased size of the cranium. (Human Phenotype Ontology, HP_0000256)
Link: https://www.disgenet.org/browser/0/1/0/C1836599
Set type: phenotype
Association: gene-phenotype associations curated from genetic association studies
Measurement: genetic association by data aggregation from genome-wide association and other genetic association studies

Genes (12):
- ARID1A (AT-rich interaction domain 1A)
- BIN1 (bridging integrator 1)
- DNM2 (dynamin 2)
- GATAD2B (GATA zinc finger domain containing 2B)
- MTMR14 (myotubularin related protein 14)
- MTOR (mechanistic target of rapamycin kinase)
- MYF6 (myogenic factor 6)
- PHIP (PHIP subunit of CUL4-Ring ligase complex)
- PIGN (phosphatidylinositol glycan anchor biosynthesis class N)
- PIK3CA (phosphatidylinositol-4,5-bisphosphate 3-kinase catalytic subunit alpha)
- PLOD1 (procollagen-lysine,2-oxoglutarate 5-dioxygenase 1)
- RYR1 (ryanodine receptor 1)
